Organism: Homo sapiens
Source: Harmonizome dataset GO Biological Process Annotations
Set type: biological process
Association: gene-biological process associations from curated gene annotations
Measurement: association by literature curation

Genes (9):
BANF1, HMGA1, IRF7, LIG4, PPIA, PSIP1, XRCC4, XRCC5, XRCC6

Gene set: establishment of viral latency
A process by which a virus establishes a latent state within its host, either as an integrated provirus within the host genome or as an episome, where viral genome remains in the cytoplasm or nucleus as distinct objects. (Gene Ontology, GO_0019043)
Link: http://amigo.geneontology.org/amigo/term/GO:0019043
